Organism: Xenopus laevis
Source: Xenbase phenotype annotations

Genes whose perturbation gives this phenotype (4):
- dicer1.L (dicer 1, ribonuclease III L homeolog): morpholino injection PMID:24733901
- ssbp2.L (single-stranded DNA binding protein 2 L homeolog): morpholino injection PMID:37794075
- dicer1.S (dicer 1, ribonuclease III S homeolog): morpholino injection PMID:24733901
- ssbp2.S (single-stranded DNA binding protein 2 S homeolog): morpholino injection PMID:37794075

Phenotype: abnormally decreased number of proximal tubule
The presence of a reduced number of proximal tubule.
Identifier: XPO:0103598
Synonyms: Reduced number of proximal tubule
